growth plate cartilage chondrocyte growth (GO:0003430)
Gallus gallus, miEAA, GO Annotations indirect mature

microRNAs (1):
- gga-miR-221-3p
